GO term: cell differentiation in spinal cord
Species: Danio rerio
Database: Gene Ontology annotations
Description: The process in which relatively unspecialized cells acquire specialized structural and/or functional features that characterize the cells of the spinal cord. Differentiation includes the processes involved in commitment of a cell to a specific fate.
Identifier: GO:0021515
Parent terms: is a cell differentiation; part of spinal cord development
Child terms with annotated genes: ventral spinal cord interneuron differentiation (19); spinal cord motor neuron differentiation (21); spinal cord association neuron differentiation (3); commissural neuron differentiation in spinal cord (2); spinal cord oligodendrocyte cell differentiation (5); spinal cord radial glial cell differentiation (1)
Aspect: biological process
Evidence codes: IBA biological aspect of ancestor; IEA electronic annotation; IGI genetic interaction

Genes annotated directly (2):
- dbx1a (developing brain homeobox 1a): acts upstream of or within, IGI with ZFIN:ZDB-MRPHLNO-080122-2, ZFIN:ZDB-MRPHLNO-080206-1 PMID:17994542 | involved in, IBA; IEA
- dbx1b (developing brain homeobox 1b): acts upstream of or within, IGI with ZFIN:ZDB-MRPHLNO-080122-2, ZFIN:ZDB-MRPHLNO-080206-1 PMID:17994542 | involved in, IBA; IEA

Further genes annotated to more specific terms (43):
- foxn4 (forkhead box N4)
- draxinb (dorsal inhibitory axon guidance protein b)
- lhx1a (LIM homeobox 1a)
- tbx6 (T-box transcription factor 6)
- igf1rb (insulin like growth factor 1b receptor)
- igf1ra (insulin like growth factor 1a receptor)
- shha (sonic hedgehog signaling molecule a)
- notch1b (notch receptor 1b)
- insm1a (INSM transcriptional repressor 1a)
- nkx2.2a (NK2 homeobox 2a)
- gan (gigaxonin)
- clp1 (cleavage factor polyribonucleotide kinase subunit 1)
- gli1 (GLI family zinc finger 1)
- draxina (dorsal inhibitory axon guidance protein a)
- prdm12b (PR domain containing 12b)
- lhx4 (LIM homeobox 4)
- zc4h2 (zinc finger, C4H2 domain containing)
- drd4a (dopamine receptor D4a)
- slc16a2 (solute carrier family 16 member 2)
- nkx6-2 (NK6 homeobox 2)
- evx1 (even-skipped homeobox 1)
- sox2 (SRY-box transcription factor 2)
- mib1 (MIB E3 ubiquitin protein ligase 1)
- notch1a (notch receptor 1a)
- gata3 (GATA binding protein 3)
- nkx2-9 (NK2 homeobox 9)
- sfpq (splicing factor proline/glutamine-rich)
- isl1a (ISL LIM homeobox 1a)
- dla (deltaA)
- sulf2a (sulfatase 2a)
- dlc (deltaC)
- znf488 (zinc finger protein 488)
- leo1 (LEO1 component of Paf1/RNA polymerase II complex)
- dld (deltaD)
- lhx3 (LIM homeobox 3)
- tal2 (T-cell acute lymphocytic leukemia 2)
- scgn (secretagogin, EF-hand calcium binding protein)
- cdc73 (cell division cycle 73, Paf1/RNA polymerase II complex component, homolog (S. cerevisiae))
- ypel3 (yippee-like 3)
- smo (smoothened, frizzled class receptor)
- gata2a (GATA binding protein 2a)
- mnx2b (motor neuron and pancreas homeobox 2b)
- cox5ab (cytochrome c oxidase subunit 5Ab)
